# HP_ANTI_U1_RIBONUCLEOPROTEIN_ANTIBODY_POSITIVITY

Organism: Homo sapiens
Source: MSigDB 2026.2.Hs, Human Phenotype Ontology

Anti-U1 ribonucleoprotein antibody positivity. The presence autoantibodies in the serum that react to proteins (70 Kd, A, C) that are associated with U1 RNA and form U1snRNP. [https://orcid.org/0000-0002-7371-8158, PMID:15804705, PMID:29796907]

Members (32):
- JAZF1 (JAZF zinc finger 1)
- TLR7 (toll like receptor 7)
- PDCD1 (programmed cell death 1)
- MECP2 (methyl-CpG binding protein 2)
- TNFSF4 (TNF superfamily member 4)
- PXK (PX domain containing serine/threonine kinase like)
- CTLA4 (cytotoxic T-lymphocyte associated protein 4)
- BANK1 (B cell scaffold protein with ankyrin repeats 1)
- FCGR3B (Fc gamma receptor IIIb)
- BLK (BLK proto-oncogene, Src family tyrosine kinase)
- UBE2L3 (ubiquitin conjugating enzyme E2 L3)
- DOCK11 (dedicator of cytokinesis 11)
- IRF5 (interferon regulatory factor 5)
- CR2 (complement C3d receptor 2)
- DNASE1 (deoxyribonuclease 1)
- KIAA0319L (KIAA0319 like)
- FCGR2B (Fc gamma receptor IIb)
- IL10 (interleukin 10)
- TNFAIP3 (TNF alpha induced protein 3)
- ETS1 (ETS proto-oncogene 1, transcription factor)
- C4B (complement C4B (Chido/Rodgers blood group))
- HLA-DRB1 (major histocompatibility complex, class II, DR beta 1)
- IRAK1 (interleukin 1 receptor associated kinase 1)
- TNIP1 (TNFAIP3 interacting protein 1)
- ITGAM (integrin subunit alpha M)
- SOCS1 (suppressor of cytokine signaling 1)
- STAT4 (signal transducer and activator of transcription 4)
- TREX1 (three prime repair exonuclease 1)
- SPP1 (secreted phosphoprotein 1)
- PTPN22 (protein tyrosine phosphatase non-receptor type 22)
- IGHG1 (immunoglobulin heavy constant gamma 1 (G1m marker))
- C4A (complement C4A (Chido/Rodgers blood group))

Exact source: HP:0033028
